Organism: Homo sapiens
Source: ChEA3 tissue library, liver
Content: genes co-expressed with the factor in samples of this tissue

Co-expressed genes (300):
N4BP2, CHD1, SENP6, DMXL1, SCAF8, SCAF11, GPCPD1, CEP350, SETX, MYSM1, AFF1, OSBPL8, DYRK1A, PIKFYVE, RAPGEF6, PDE6A, GAB1, CHD2, HIPK1, CENPC, VPS13A, SMCHD1, PTAR1, ZNF431, SMC5,
ZFX, USP25, BTAF1, MYO9A, RANBP2, ATAD2B, RICTOR, ZNF207, NR2C2, ZRANB3, NKTR, TRA2B, RBM39, KDM6A, LEMD3, RAPGEF2, ZNF711, BACH1, LRBA, TRIM33, CLASP2, ZNF451, XKRX, YTHDC1, UBR1,
SETD2, DICER1, ZNF445, FNIP1, ZNF708, REV3L, ZNF518B, DDX3X, MED13L, LCOR, SP3, GPBP1, PDS5A, CCDC186, ZGRF1, TRPM7, ZBTB10, DENND4A, VPS13C, SHPRH, INTS6, PRR14L, RC3H1, DPY19L3, OGA,
BIRC6, RP11-366M4.14, PCF11, ARID2, INTS6L, IREB2, MEX3C, NIPBL, NCBP3, GPATCH2L, ANKRD17, RELCH, CEP135, ZNF551, WWC2, USP9X, RP11-30L15.4, USP24, PANK3, ZNF614, LNPEP, TNIK, CEP192, LATS1, TUT4,
PPIP5K2, FAR1, SFPQ, ZBTB34, ARFGEF1, PSME4, TVP23A, HOOK3, PLXNC1, SMARCA5, GAPVD1, DCP2, SF3B1, USP34, KDM4C, SMARCAD1, DMTF1, LIN54, CLCN3, DHX15, SRSF10, FRYL, ZDHHC17, SON, ZNF486,
ZNF549, AFG2A, FAM13B, SMG1, MGA, XPO4, REST, HEATR5B, NPIPB9, KLHL15, ESRRG, HERC1, FBXO11, AGO3, NUP153, ZNF649, MIER3, CNOT1, ZNF548, RALGAPB, AFF4, TLK2, MDM4, USP51, SMG1P3,
CCNT1, GRK3, RSRC2, BRAF, DDX6, RIF1, DHX36, FBXW7, RP11-437B10.1, SREK1, HIPK3, AKAP10, TNKS2, TAS2R30, ATM, EPS15, USP33, BRWD1, MED13, SLC7A7, RESF1, MAP3K1, PCM1, EBLN2, RP11-631M6.3,
DDX52, DNAJB14, UBR5, KDM5A, PHF3, SGMS1, REEP1, JMJD1C, KDM3B, APAF1, PBRM1, ZNF678, WAC, RB1CC1, VPS13B, ZEB2, CCNT2, ATG2B, RBM26, SOS1, ZNF621, MMS22L, ICE2, ZCCHC8, USP37,
PDS5B, SPART, HELZ, NPAT, KMT2C, ZNF730, YTHDC2, PPP6R3, PPP1R12A, WAPL, UBE3A, CCDC141, QKI, RPS6KB1, TOP2B, AQR, SMAD2, CEP97, UBR4, SENP7, HP1BP3, DDHD1, ZBTB11, NT5C2, ATXN7,
ARID1B, RCOR1, EIF4EP1, KIAA0232, BLTP1, KMT2A, SMG1P4, USP15, ZDBF2, OTUD4, MED23, DLGAP3, APC, RBM5, JARID2, FYRD1, SPAG9, ZNF460, EPC2, CHD9, NRAS, ZFC3H1, ZNF292, ZNF615, KANSL1,
BCLAF1, MIB1, SLF2, VCPIP1, ZNF154, RP11-288K12.1, GALC, STRN, SKP2, KATNBL1, FCF1P5, BRCA2, TPP2, TEX10, RLIM, RP11-16E23.4, UBN2, ATF7IP, ZC3H7A, MSH6, MORC3, N4BP2L2, AGTPBP1, NEU3, CHD7,
FOXJ3, ALS2, PCNX4, MALT1, SMG1P1, UBE4A, ZNF121, RANBP17, TPR, HNRNPH1, STAG1, HYCC1, ERBIN, LL0XNC01-131B10.2, ZZZ3, CPAP, MATR3, TRIP12, CPEB4, EIF5, CAND1, MARCHF7, TAS2R18P, NUP58, ZNF136

Transcription factor: ELF2 (E74 like ETS transcription factor 2)
